microRNA set: Neoplasms
Species: Rattus norvegicus
Database: miEAA, miRWalk Diseases mature

microRNAs (39):
- rno-miR-217-5p
- rno-miR-182
- rno-miR-216a-5p
- rno-miR-99a-5p
- rno-miR-126a-3p
- rno-miR-20a-5p
- rno-miR-147
- rno-miR-34a-5p
- rno-miR-21-5p
- rno-let-7a-5p
- rno-miR-346
- rno-miR-125a-5p
- rno-miR-34b-5p
- rno-miR-429
- rno-miR-126a-5p
- rno-miR-200a-3p
- rno-miR-379-5p
- rno-miR-200b-3p
- rno-miR-221-3p
- rno-miR-7b
- rno-miR-448-5p
- rno-miR-7a-5p
- rno-miR-96-5p
- rno-miR-455-5p
- rno-miR-127-3p
- rno-miR-203a-5p
- rno-miR-377-5p
- rno-miR-128-1-5p
- rno-miR-30a-5p
- rno-miR-18a-5p
- rno-miR-196a-5p
- rno-miR-125a-3p
- rno-miR-31a-5p
- rno-miR-136-5p
- rno-miR-222-3p
- rno-miR-181b-5p
- rno-miR-200c-3p
- rno-miR-335
- rno-miR-380-5p
